# abnormal scala media morphology

Organism: Mus musculus
Source: Mouse Genome Informatics, Mammalian Phenotype annotations of single-gene genotypes

any structural anomaly of the division of the spiral canal of the cochlea that contains the organ of Corti (the neuroepithelial receptor organ for hearing)

Genes whose perturbation gives this phenotype (14):
- Cachd1 (cache domain containing 1): Cachd1<em1Kjn>/Cachd1<em1Kjn> PMID:34388681
- Fgf3 (fibroblast growth factor 3): Fgf3<tm1Mrc>/Fgf3<tm1Mrc> PMID:8223243
- Kcne1 (potassium voltage-gated channel, Isk-related subfamily, member 1): Kcne1<tm1Sfh>/Kcne1<tm1Sfh> PMID:8982171
- Kcnj10 (potassium inwardly-rectifying channel, subfamily J, member 10): Kcnj10<tm1Lst>/Kcnj10<tm1Lst> PMID:12618319
- Lrrn1 (leucine rich repeat protein 1, neuronal): Lrrn1<em1Dri>/Lrrn1<em1Dri> PMID:37369584; Lrrn1<em2Dri>/Lrrn1<em2Dri> PMID:37369584; Lrrn1<em3Dri>/Lrrn1<em3Dri> PMID:37369584
- Mctp1 (multiple C2 domains, transmembrane 1): Mctp1<dwnd>/Mctp1<dwnd> PMID:30217595
- Mitf (melanogenesis associated transcription factor): Mitf<Mi>/Mitf<Mi> PMID:4392283
- Mpv17 (MpV17 mitochondrial inner membrane protein): Mpv17/Mpv17
- Pax2 (paired box 2): Pax2<tm1Pgr>/Pax2<tm1Pgr> PMID:15242798
- Slc12a2 (solute carrier family 12, member 2): Slc12a2<tm1Ges>/Slc12a2<tm1Ges> PMID:10480906
- Slc25a13 (solute carrier family 25 (mitochondrial carrier, adenine nucleotide translocator), member 13): Slc25a13<hspn>/Slc25a13<hspn> PMID:29301908
- Slc26a4 (solute carrier family 26, member 4): Slc26a4<pdsm>/Slc26a4<pdsm>
- Tmc1 (transmembrane channel-like gene family 1): Tmc1<dn>/Tmc1<dn>
- Zeb1 (zinc finger E-box binding homeobox 1): Zeb1<Tw>/Zeb1<+> PMID:13539273

Further genes annotated to more specific terms (231):
Tyrp1, Pax8, Gjb6, Slc19a2, Nr2f1, Vangl2, Baiap2l2, Gpx1, Gy, Clrn1, Pknox2, Lrp6, Hoxa1, Msrb3, Insc, Chrna9, Tecta, Col11a1, Phex, rda, Cys1, Cib2, Ercc1, Gata3, Lrp2,
Fat4, Gbx2, Ptk7, Espnl, Ceacam16, Igf1, Klhl18, Eps8l2, Mcoln3, Prickle1, Cdkn1b, Gabrb3, Gas2, nmf118, Eya1, Tmprss3, Ids, Ripor2, Slc26a5, Thrb, Ush1g, Ucn, Slc17a8, Mif, Ocm,
Pcdh15, Ercc6, Thra, Tshr, cosa, mix, Ush2a, Shh, Atp6v0a4, Bsn, P2rx2, Col11a2, Fgfr1, Slitrk6, Ush1c, Scrib, Barhl1, Srrm4, Cdkn2d, Otof, pvt, Jag1, Sox2, Klc2, Grid1,
Mks1, Slc7a14, Map3k1, Tbx1, hml, Cm, Chrna10, S1pr2, Atp8b1, Idua, Lama2, Fbxo2, Jag2, Strc, Otos, Bdnf, Tomt, Esr2, Gpsm2, Marveld2, Slc12a6, Gabrb2, Crsl, Elmod3, Kcnma1,
Ptprq, Fgfr3, Smpx, Hoxb2, Rest, Slc44a2, Loxhd1, Slc7a8, Hes5, Actg1, Fgf20, Nptn, Triobp, Syne4, Man2b1, Tub, Tprn, Naglu, Gsdme, Ppip5k2, Spry2, Grxcr2, Wbp2, Grxcr1, Nfkb1,
Cldn9, Sun1, Sobp, Col9a1, Pls1, Fzd4, Ror1, Celsr1, Igf1r, Atp6v1b1, Whrn, Pou4f3, Otog, Gfi1, Gabra5, Scarb2, Notch1, Slc4a7, Apoe, Myo15a, Mir96, Kcnq1, Bbs1, Ercc8, Slc1a3,
Mkks, Acan, Ngfr, Tmie, Clic5, Myo3a, Otoa, Elmod1, Espn, Sod1, Atp2b2, Tspan12, Hgf, Cldn11, Ndp, Cdh23, Myo7a, Fscn2, Polg, Cldn14, Kit, Oc90, Col4a3, Ildr1, Synj2,
Kcnq4, Wfs1, m12Anu, Cdc14a, Fas, Tpo, Lhfpl5, Calca, Adgrv1, Chd7, Ap3d1, Tmem43, Myo6, Ntrk3, Casp3, Ntrk2, Atoh1, Bbs4, Bmp4, Emx2, Ednrb, Tmtc4, Psap, Cobl, Pou1f1,
Ptpn11, Pou3f4, Six1, Actb, Duox2, Cacna1d, Cc2d2a, Cmah, Dvl3, Alg10, Hes1, Eps8, Rdx, Ror2, Vangl1, Hpn, Sec24b, Dchs1, Usp53, Tmem63b, Pdzd7, Osbpl2, Slc4a11, Ap1g1, cir,
Lmx1a, Hr, Tectb, Slc12a7, Wdpcp, Nog

Identifier: MP:0003169
Synonyms: abnormal cochlear chamber; abnormal cochlear duct morphology; abnormal Lowenberg scala
Parent terms: is a abnormal cochlea morphology; is a abnormal cochlear labyrinth morphology
Child terms with annotated genes: absent scala media (5); abnormal organ of Corti morphology (218); abnormal stria vascularis morphology (48); abnormal tectorial membrane morphology (34); abnormal spiral ligament morphology (21); abnormal Claudius cell morphology (4); small scala media (11); dilated scala media (4); abnormal Hensen stripe morphology (5)
